# RORC (RAR related orphan receptor C)

Organism: Homo sapiens
Source: TFLink, small-scale evidence

Targets (3):
- IL22 (interleukin 22): inferred by curator [KEGG_via_DoRothEA, TRRUST]; PMID 29087512, 27899662, 19578368
- SULT2A1 (sulfotransferase family 2A member 1): inferred by curator [IntAct_via_DoRothEA]; PMID 23211525, 24234451
- IL17A (interleukin 17A): inferred by curator [KEGG_via_DoRothEA, TRRUST]; PMID 29087512, 27899662, 19578368
